Organism: Homo sapiens
Source: Gene Ontology annotations
Aspect: biological process
Evidence codes: IEA electronic annotation; IMP mutant phenotype; ISS sequence or structural similarity

Genes annotated directly (2):
- AKAP5 (A-kinase anchoring protein 5): involved in, IMP PMID:25589740
- ZDHHC2 (zDHHC palmitoyltransferase 2): involved in, ISS; IEA

GO term: positive regulation of endosome to plasma membrane protein transport
Any process that activates or increases the frequency, rate or extent of endosome to plasma membrane protein transport.
Identifier: GO:1905751
Synonyms: up regulation of endosome to plasma membrane protein transport; up-regulation of endosome to plasma membrane protein transport; upregulation of endosome to plasma membrane protein transport
Parent terms: is a positive regulation of intracellular protein transport; is a positive regulation of protein localization to plasma membrane; is a regulation of endosome to plasma membrane protein transport; is a positive regulation of endocytic recycling
Regulates: positively regulates endosome to plasma membrane protein transport
